filzkorper
Drosophila melanogaster, FlyBase phenotype annotations (phenotypic class, or the anatomical structure affected)

Fine cuticular thread that lines the spiracular chamber.

Identifier: FBbt:00000434
Synonyms: felt
Parent terms: is a cuticular specialization; part of spiracular chamber

Genes whose perturbation gives this phenotype (82):
- ttk (tramtrack): ttk<1e11> PMID:8504931
- tkv (thickveins): tkv<7> PMID:9827801; tkv<6> PMID:8001784; tkv<3> PMID:9827801; 1 more
- Btk (Bruton tyrosine kinase): Btk<k00206> PMID:25305143
- gl(2L)210-31 (gl(2L)210-31): gl(2L)210-31<2L-210-31> (germline clone, maternal effect)
- vri (vrille): vri<k09602> (maternal effect) PMID:9258679; vri<k09713> (maternal effect) PMID:9258679; vri<k03801> (maternal effect) PMID:9258679; 2 more
- Stat92E (Signal-transducer and activator of transcription protein at 92E): Stat92E<06346> PMID:11696329; Stat92E<3R-105-5> (germline clone, maternal effect); Stat92E<3R-180-15> (germline clone, maternal effect)
- tsl (torso-like): tsl<Δ> (embryonic stage, maternal effect) PMID:28495958; tsl<hs.PS> (ectopic) PMID:8276237; tsl<tor.PF> (ectopic) PMID:9510028; 3 more
- l(2)gl (lethal (2) giant larvae): l(2)gl<ts3> PMID:11493541
- gd (gastrulation-defective): gd<VM90> PMID:11606540; gd<10> PMID:11606540; gd<TN124> PMID:11606540; 16 more
- dos (daughter of sevenless): dos<P115> (germline clone) PMID:10882065; dos<R31> (embryonic stage, germline clone) PMID:8681385; dos<P115> (embryonic stage, germline clone) PMID:8681385
- cv-c (crossveinless c): cv-c<M62> PMID:15843408
- sqd (squid): sqd<K12> (maternal effect) PMID:7925025
- dsh (dishevelled): dsh<3> (germline clone) PMID:8887313; dsh<3> (germline clone) PMID:3803719; dsh<7> (germline clone) PMID:3803719; 5 more
- Nmt (N-myristoyl transferase): Nmt<j1C7> PMID:11139338
- emc (extra macrochaetae): emc<ip15> (embryonic stage) PMID:7956831
- dome (domeless): dome<G0468> PMID:11696329; dome<G0217> PMID:12783781; dome<G0367>; 1 more
- nkd (naked cuticle): nkd<2> PMID:2570722; nkd<2> PMID:10693810; nkd<3> PMID:10693810
- Rho1 (Rho1): Rho1<E3.10> PMID:10880486; Rho1<1B> PMID:17021037
- wg (wingless): wg<l-17> PMID:8288125; wg<l-12> PMID:15930099; wg<l-8> PMID:3803719; 1 more
- Shc (SHC-adaptor protein): Shc<BG> (germline clone, maternal effect) PMID:10882065; Shc<111-40> (germline clone, maternal effect) PMID:10882065
- psq (pipsqueak): psq<rum> (maternal effect) PMID:21098720
- ush (u-shaped): ush<2> PMID:8625823
- trh (trachealess): trh<8> PMID:10491268; trh<8> PMID:8557189; trh<5> PMID:8557189; 8 more
- zih: zih<2R-91-38> (germline clone, maternal effect)
- shn (schnurri): shn<04738> PMID:11290303
- dpp (decapentaplegic): dpp<H91> PMID:8852848; dpp<hr92> PMID:8852848; dpp<H61> PMID:22745309; 5 more
- vvl (ventral veins lacking): vvl<dfr-E82> PMID:7588073; vvl<Zm> PMID:7588073; vvl<GA3> PMID:7588073
- phyl (phyllopod): phyl<2> (germline clone) PMID:8770593
- tamo (tamo): tamo<SM183> PMID:12653959
- tll (tailless): tll<l29> PMID:8808411; tll<1>
- Abd-B (Abdominal B): Abd-B<pAB728.hs> (ectopic) PMID:8094700; Abd-B<pAB713.hs> (ectopic) PMID:8094700; Abd-B<r.hs> PMID:8105875; 1 more
- ali (alice): ali<2L-314-8> (ectopic, germline clone, maternal effect) PMID:15166158
- X-136-10 (X-136-10): X-136-10<X-136-10>
- Myd88 (Myd88): Myd88<c03881> PMID:12524523
- ebi (ebi): ebi<E4> PMID:10215623
- dl (dorsal): dl<1> (maternal effect) PMID:12077338; dl<1> PMID:9570779
- grn (grain): grn<unspecified>
- bcd (bicoid): bcd<CRISPR> (embryonic stage, increased number) PMID:38167241; bcd<3R-245-35> (ectopic, germline clone, maternal effect); bcd<A52-56.Tag:HA> PMID:11923203; 1 more
- 14-3-3zeta (14-3-3zeta): 14-3-3ζ<hbNRE.Polr2I> (germline clone) PMID:9374412
- wol (wollknaeuel): wol<1> (germline clone, maternal effect); wol<unspecified> (germline clone, maternal effect) PMID:15166158; wol<2> (germline clone, maternal effect)
- fs(1)K10 (female sterile (1) K10): fs(1)K10<1> PMID:7925025
- CrebA (Cyclic-AMP response element binding protein A): CrebA<wR23> (larval stage) PMID:32613751
- didum (dilute class unconventional myosin): didum<89> (germline clone, maternal effect); didum<219> (germline clone, maternal effect); didum<234> (germline clone, maternal effect); 2 more
- hb (hunchback): hb<12> PMID:7555732
- Polr2B (RNA polymerase II subunit B): Polr2B<3R-112-6> (germline clone, maternal effect); Polr2B<3R-92-38> (germline clone, maternal effect)
- gl(2L)266-11 (gl(2L)266-11): gl(2L)266-11<2L-266-11> (germline clone, maternal effect)
- X-103-22 (X-103-22): X-103-22<X-103-22> (germline clone, maternal effect)
- 3R-66-38 (3R-66-38): 3R-66-38<3R-66-38> (germline clone, maternal effect)
- KdelR (KDEL receptor): KdelR<k00311> (larval stage) PMID:24204897; KdelR<31Em2> (larval stage) PMID:24204897
- ea (easter): ea<D10> (maternal effect) PMID:12421704; ea<D3> (maternal effect) PMID:12421704
- Raf (Raf oncogene): Raf<11> PMID:9811584; Raf<11> PMID:8626025; Raf<11> (germline clone, maternal effect) PMID:20008569
- X-40-2 (X-40-2): X-40-2<X-40-2>
- X-72-7 (X-72-7): X-72-7<X-72-7>
- Ras85D (Ras oncogene at 85D): Ras85D<Q13.hs> (embryonic stage, maternal effect) PMID:8458578; Ras85D<ΔC40B> (germline clone) PMID:10075855; Ras85D<ΔC40B> PMID:9811584
- Abd-B::Dfd: Abd-B::Dfd<pDM30hs> (ectopic) PMID:8094700; Abd-B::Dfd<ΔC.hs> (ectopic, heat sensitive) PMID:8625844; Abd-B::Dfd<ΔAC.hs> (ectopic, heat sensitive) PMID:8625844; 2 more
- Med (Medea): Med<13> PMID:9502722
- scw (screw): scw<2> PMID:7958918; scw<5> (embryonic stage) PMID:7958918
- Delta (delta): Delta<BE32> PMID:3129333; Delta<BE30> PMID:3129333
- nanos (nanos): nanos<bcd.3UTR> (maternal effect) PMID:1423595
- fs(2)mel3 (female sterile (2) maternal effect lethal 3): fs(2)mel3<3> (maternal effect)
- Src64B (Src oncogene at 64B): Src64B<Δ540.hs.2sev> (heat sensitive) PMID:11014822
- sgg (shaggy): sgg<10> (germline clone, maternal effect) PMID:2570722; sgg<M11> (germline clone, maternal effect) PMID:2570722; sgg<MA27> (germline clone, maternal effect) PMID:2570722
- trk (trunk): trk<Δ> PMID:26508274; trk<V67-1> PMID:11290307; trk<1> PMID:19965758; 2 more
- X-86-9 (X-86-9): X-86-9<X-86-9> (germline clone, maternal effect)
- ems (empty spiracles): ems<2> PMID:10491268; ems<2> PMID:8094700; ems<unspecified>; 3 more
- X-195-35 (X-195-35): X-195-35<X-195-35>
- cact (cactus): cact<16> (maternal effect) PMID:2492966; cact<13> (maternal effect) PMID:2492966; cact<12> PMID:1423618; 1 more
- wek (weckle): wek<RAR14> (germline clone, non-rescuable maternal effect) PMID:16782008; wek<lor> (germline clone, non-rescuable maternal effect) PMID:16782008; wek<EX14> (germline clone, non-rescuable maternal effect) PMID:16782008
- L (Lobe): L<93> PMID:17323106
- gl(1)170-20 (gl(1)170-20): gl(1)170-20<X-170-20> (germline clone, maternal effect)
- pll (pelle): pll<7> PMID:3123323
- cype (cyclope): cype<03771> (maternal effect)
- ct (cut): ct<db7> PMID:10491268
- hop (hopscotch): hop<X-82-36> (germline clone, maternal effect); hop<X-170-25> (germline clone, maternal effect); hop<X-139-3> (germline clone, maternal effect)
- sax (saxophone): sax<1> (maternal effect) PMID:8044837; sax<2> (maternal effect) PMID:8044837
- nej (nejire): nej<3> PMID:9326945
- sog (short gastrulation): sog<Y506> PMID:22745309
- sel (seele): sel<f04257> (maternal effect) PMID:20970335
- tor (torso): tor<1>; tor<12D> PMID:11014822; tor<rv66> PMID:9811584; 4 more
- enc (encore): enc<R17> (maternal effect) PMID:9428416
- peb (pebbled): peb<hnt-E8> PMID:8625823
- lilli (lilliputian): lilli<3E8> (germline clone) PMID:8770593
